# ZNF283 (zinc finger protein 283)

Organism: Homo sapiens
Source: ChEA3 tissue library, adipose
Content: genes co-expressed with the factor in samples of this tissue

Co-expressed genes (300):
ZNF225, ZNF567, ZNF714, ZNF543, FGGY, ZNF773, ZNF490, KIAA0586, ALG11, ZNF583, DLEU1, ZFP82, SLC60A2, FAM227A, DPY19L2P2, DNAI4, ZNF544, NMNAT1, CFAP251, AC156455.2, ZNF81, ZNF774, ZNF674, ZRANB3, ZNF619,
TET1, MTAP, PCDHGA8, ZNF765, VPS13B, BCAS4, ZNF250, ZNF724, ZNF470, ZNF555, TBC1D32, ZNF347, ZNF675, KIAA2012, TOR1AIP2, IRGQ, XPNPEP3, TEX9, ABRAXAS1, RP11-849H4.2, MTPAP, SFT2D2, C12orf60, PDE12, SFXN5,
OPRD1, ZNF605, SLC28A2, MCPH1, CPLANE1, HSD17B2, ZNF665, CCDC171, SRGAP3, TSEN2, ATP10B, MRPS17P1, CDK12, DNAH14, SRD5A1, RDH16, MCF2L2, ZNF573, IYD, GPATCH2L, RP11-286N22.8, ZNF660, ZNF713, CYP20A1, CNKSR3,
GLB1L3, DNAJC16, ZNF562, ERCC6L2, RP11-10O17.1, DENND2C, TNFRSF9, ZNF549, GMEB1, GADL1, AC016712.1, CEP76, CYP4F8, ZNF772, ZNF124, ZNF780B, ZNF221, MCM9, EYA3, PGM5P2, FBXL18, B3GALNT2, TTC21B, RP11-526A4.1, PUS7L,
CTD-2311M21.2, C2orf81, GIGYF2, CCDC148, LIN28A, PEX26, RP5-1063M23.3, EFCAB12, NEDD4, LRRC57, MTERF1, ANKRD36BP2, WFDC1, AC007040.11, NBPF9, ACOXL, ZFP42, TSPAN10, XYLB, KCNV1, ADGRD2, PDE6A, ZNF708, ANKRD26, GNB5,
DNM1P51, MRLN, ZNF844, TMEM78, RP11-586D19.1, METTL15, FUT2, ZNF670-ZNF695, SPINK9, CCDC122, UNC80, CCDC90B, ZNF814, OTULIN, ANXA13, MOCS3, PCDHA9, RPAP2, NAV3, ZNF782, AK9, ADGRF1, SMAD2, TMEM236, ZNF554,
AL023806.1, NCMAP, MBD5, MTRFR, MED17, ADGRV1, QTRT2, ZNF790, LINC02898, IQANK1, SLC35E3, TFPI, ZNF382, SLC27A5, ZNF486, HTN3, SVOP, CEP350, REST, LINC00680, SPIRE2, RP11-153M7.3, POLR1G, PRDM5, KYNU,
ZNF8, SCLT1, ALMS1, DNAJC10, CFAP92, MAP3K13, ZNF737, ACBD7, ZBTB3, RP11-169L17.3, IL1RAP, ANKRD17, NOPCHAP1, TEX10, OR7D2, SLC26A8, RP11-648O15.1, SPICE1, CCDC30, TPTE2P2, TMPRSS4, RP5-1000K24.2, ARL10, MTO1, ZNF407,
DOCK7, HTN1, FRK, GPR82, RP11-9J18.1, NPAT, MYOM3, KCNA7, CYB5R5, PPIP5K2, ZNF365, TYW5, KCNJ14, GOLGA2P11, BDP1, ZNF808, PATE4, ALOX12P2, ASB3, STMND1, UGT1A1, ZNF141, ABCB9, DNAH7, INTU,
WDPCP, LYPD5, GALK2, RDH13, MYLK3, ZNF585B, LRRC37A9P, RASEF, GABRG3, RP11-308D16.2, PKNOX1, GABRB3, CTCFL, ZNF669, C4BPB, TCAF2, SBNO1, SH2D6, GYG2P1, RNFT2, MEIOC, FAM227B, ZNF587B, CTB-134H23.3, DDX10,
AFG2A, C2CD3, RP11-58E21.1, CHRNB4, XRCC2, ZMYM4, KIF6, CCDC125, FRRS1L, AP1S3, CASP16P, NIBAN3, ZC3H11D, CYB5R4, RNF222, CYP3A5, POFUT3, CDC20B, STK33, DFFB, HELB, USP33, SBF2, DCDC1, SLC6A20,
SNIP1, AC008072.1, ZKSCAN3, OLA1P3, KIAA1958, ZNF586, ZNF519, RP11-124L9.2, TMEM67, SKINT1L, SLC44A3-AS1, CFAP74, ARSG, ZNF611, RP11-455G16.1, P2RX5-TAX1BP3, RP4-701O16.5, FUT8, FIRRM, PABIR3, KCTD19, CMSS1, KPNA5, ZNF233, PPP2R2B
